regulation of removal of superoxide radicals
Homo sapiens, Gene Ontology annotations

Any process that modulates the frequency, rate or extent of removal of superoxide radicals.

Identifier: GO:2000121
Synonyms: regulation of removal of O2-; regulation of removal of oxygen free radicals
Parent terms: is a regulation of superoxide metabolic process; is a regulation of cellular response to oxidative stress; is a regulation of response to reactive oxygen species
Regulates: regulates removal of superoxide radicals
Aspect: biological process
Evidence codes: IDA direct assay; IEA electronic annotation; IMP mutant phenotype; ISS sequence or structural similarity

Genes annotated directly (8):
- ATOX1 (antioxidant 1 copper chaperone): involved in, IDA PMID:15761197; ISS
- ATP7A (ATPase copper transporting alpha): involved in, IDA PMID:10419525
- BMP7 (bone morphogenetic protein 7): involved in, ISS
- CD36 (CD36 molecule (CD36 blood group)): involved in, IEA
- DHFR (dihydrofolate reductase): involved in, ISS
- FBLN5 (fibulin 5): involved in, ISS; IEA
- GCH1 (GTP cyclohydrolase 1): involved in, IMP (occurs in endothelial cell) PMID:19666465
- NFE2L2 (NFE2 like bZIP transcription factor 2): involved in, IEA
